Organism: Rattus norvegicus
Source: Alliance of Genome Resources disease annotations
Evidence codes: IEA electronic annotation

Associated genes (3):
- Arsl (arylsulfatase L): implicated via orthology, IEA based on ARSL (Hsa)
- Ebp (EBP, cholestenol delta-isomerase): implicated via orthology, IEA based on Ebp (Mmu)
- Nsdhl (NAD(P) dependent 3-beta-hydroxysteroid dehydrogenase NSDHL): implicated via orthology, IEA based on Nsdhl (Mmu)

Disease: X-linked chondrodysplasia punctata 1
A chondrodysplasia punctata that is characterized by maxillary hypoplasia, stippled chondrodystrophy, flat nasal tip and short columella, and that has material basis in a mutation in the ARSE gene on chromosome Xp22.
Identifier: DOID:0060292
Synonyms: ARSE-RELATED DISORDERS; ARSL-RELATED DISORDER; arylsulfatase E deficiency; Brachytelephalangic Chondrodysplasia Punctata; CDPX1; chondrodystrophia calcificans congenita
Parent terms: is a X-linked recessive disease; is a chondrodysplasia punctata
